PMC4307326 F5
Homo sapiens, Enrichr library PFOCR Pathways 2023

Study: PMC4307326
Set type: genes read from a pathway figure of a published paper
Resource: https://pfocr.wikipathways.org/

Genes (9):
RIPK1, EGFR, TRAF3, TNF, MDM2, AKT1, MTOR, TAB2, CD40
